Organism: Homo sapiens
Source: Harmonizome dataset GeneRIF Biological Term Annotations
Set type: biological term
Association: gene-biological term associations from literature-supported statements describing functions of genes
Measurement: association by literature curation

Genes (975):
ABCA1, ABCA4, ABCB1, ABCB11, ABCB4, ABCC11, ABCC2, ABCC3, ABCC6, ABCD1, ABCG1, ABCG2, ABO, ACADM, ACE, ACTA2, ACTN3, ACTN4, ACVR1, ADAM33, ADAMTS13, ADAR, ADGRV1, ADH1B, ADIPOQ,
ADIPOR1, ADIPOR2, ADM, ADM2, ADORA1, ADRB1, ADRB2, ADRB3, AGER, AGT, AGTR1, AGTR2, AGXT2, AHR, AHRR, AHSG, AKR1B1, AKT1, ALB, ALDH2, ALDH3A2, ALG6, ALMS1, ALOX5AP, ALPL,
ALS2, AMACR, AMHR2, ANKK1, APOA1, APOA5, APOB, APOC3, APOE, APP, APRT, AQP4, AR, ARHGAP4, ARMS2, AS3MT, ATG16L1, ATL1, ATM, ATP10D, ATP13A2, ATP1A3, ATP2A2, ATP2C1, ATP6AP2,
AURKA, AVPR2, AZF1, BAAT, BCHE, BCL10, BDKRB2, BDNF, BIK, BLK, BLM, BMP6, BMPR2, BRAF, BRAP, BRCA1, BRCA2, BRD1, BSCL2, BST1, BTLA, BTN2A1, BTNL2, C19orf33, C2,
C9, C9orf72, CA10, CA8, CABIN1, CACNA1A, CALCA, CALHM1, CAMK1D, CAPN10, CAPRIN1, CARD14, CAV3, CCK, CCKAR, CCL17, CCL2, CCL3, CCL5, CCM2, CCN4, CCND1, CCND2, CCR2, CCR3,
CCR5, CD14, CD209, CD24, CD36, CD38, CD40, CD55, CD80, CD86, CDA, CDC123, CDH1, CDH23, CDKAL1, CDKN1A, CDKN2A, CDKN2B, CDKN2B-AS1, CELSR1, CEP164, CES2, CETP, CFB, CFH,
CFI, CFTR, CHGA, CHI3L1, CHKB, CHM, CHRNA2, CHRNA4, CHRNA5, CHRNB2, CIDEA, CILP, CLCA1, CLEC16A, CLEC4G, CLEC4M, CLINT1, CLOCK, CLU, CMA1, CNDP1, CNGA3, CNR1, CNR2, CNTNAP2,
COL11A1, COL1A1, COL2A1, COL4A1, COL6A4P1, COL7A1, COL8A2, COL9A2, COLEC12, COMT, CPS1, CPT1B, CPT2, CREB1, CRHR1, CRHR2, CRLF2, CRP, CRTC2, CSNK1D, CSNK1E, CTAG1B, CTLA4, CTRC, CTSS,
CUX1, CXCL8, CYB5R3, CYBA, CYP11B2, CYP17A1, CYP19A1, CYP1A1, CYP1A2, CYP1B1, CYP21A2, CYP27A1, CYP2A6, CYP2B6, CYP2C19, CYP2C9, CYP2D6, CYP2E1, CYP2J2, CYP2S1, CYP2W1, CYP3A4, CYP3A5, CYP4A11, CYP4F2,
CYP4F22, CYP4V2, CYP7B1, CYSLTR2, DAO, DAZL, DCK, DCN, DCT, DDX3X, DDX42, DDX5, DEFA1A3, DHFR, DISC1, DMD, DMP1, DNAJA1, DPY30, DPYD, DPYSL2, DRD2, DRD3, DRD4, DUSP9,
DYM, DYSF, ECE1, EDA, EEA1, EFEMP1, EGF, EGFR, EGR2, EGR3, EIF2AK2, EIF4G1, ELAC2, ELMO1, ELN, EMCN, EMILIN1, EMP1, ENG, ENPP1, ENTPD4, EPX, ERBB2, ERBB3, ERBB4,
ERG, ESR1, ESR2, EXOG, EXT1, EYS, F11, F12, F3, F5, F7, F8, FAAH, FABP2, FABP3, FADS1, FAIM2, FAM167A, FANCF, FAS, FBN2, FCAR, FCER1A, FCGR2A, FCGR2B,
FCGR3A, FCRL3, FFAR1, FGF10, FGF20, FGFR4, FLG, FLT4, FMO3, FMR1, FNDC5, FOXC1, FOXC2, FOXE1, FOXL2, FOXO3, FOXP3, FRK, FTCDNL1, FTO, FTSJ1, FUBP1, FUS, FXYD6, FZD3,
FZD4, GAB2, GABRB3, GAD1, GAD2, GALC, GARS1, GATA3, GATA4, GC, GCG, GCH1, GCHFR, GCK, GCKR, GCLC, GCLM, GCNT1, GDF10, GDNF, GFAP, GFPT1, GGCX, GGH, GGT1,
GHR, GHRHR, GHRL, GHSR, GIGYF2, GIP, GJA1, GJA4, GJB2, GJB6, GJD2, GLA, GLIS3, GLUD1, GLUL, GNAS, GNB3, GNE, GNPDA2, GNPTAB, GOSR2, GOT1, GPATCH8, GPC3, GPD1L,
GPER1, GPR143, GPR180, GPT, GPX1, GRHPR, GRIA4, GRIK1, GRIN2A, GRK1, GRM2, GRM3, GSDME, GSK3A, GSK3B, GSN, GSS, GSTA1, GSTM1, GSTO1, GSTP1, GSTT1, H1-7, H2BC11, HAPLN1,
HAVCR1, HAX1, HBA1, HESX1, HFE, HGF, HHEX, HLA-A, HLA-B, HLA-C, HLA-DPA1, HLA-DPB1, HLA-DQB1, HLA-DRB1, HLA-DRB4, HLA-F, HMCN1, HMGCR, HMOX1, HNF1A, HNF1B, HNF4A, HNRNPA2B1, HP, HPRT1,
HR, HRAS, HSD11B1, HSD11B2, HSD17B1, HSP90B1, HSPA13, HSPA1A, HSPA2, HSPA4, HSPA5, HSPG2, HTN3, HTR1A, HTR2A, HTR2C, HTR3B, HTR6, HTR7, HTRA1, HTT, IAPP, ICAM1, IDE, IDS,
IFIH1, IFNB1, IFNG, IFNGR1, IFNL3, IFNL4, IGF1, IGF2BP2, IGF2R, IKBKG, IKZF1, IL10, IL12B, IL12RB1, IL13, IL17F, IL18, IL19, IL1A, IL1B, IL1R1, IL1R2, IL1RN, IL2, IL22,
IL23R, IL2RA, IL3, IL33, IL36RN, IL4, IL4R, IL5, IL6, IL7R, IMPDH1, INPP5D, INS, INSIG2, INSR, IRAK1, IRF3, IRF5, IRF6, IRS1, ISG15, ITGAV, ITGB2, ITPA, ITPR1,
JAK2, JDP2, KCND3, KCNE3, KCNH2, KCNJ11, KCNJ15, KCNN3, KCNN4, KCNQ1, KCNQ4, KDR, KEAP1, KIAA1217, KIR2DL2, KIR3DL1, KIT, KL, KLK1, KLK12, KLK3, KLRK1, KMO, KRAS, KREMEN1,
KRIT1, KRT1, KRT10, KRT12, KRTAP1-1, KRTAP1-3, KRTAP1-4, KRTAP1-5, LAMA1, LAMA3, LAMC1, LCT, LDLR, LDLRAP1, LEMD3, LEP, LEPR, LGALS1, LGALS2, LGI1, LHX3, LIF, LIPC, LIPH, LMTK3,
LMX1B, LOXL1, LPL, LRP2, LRP5, LRP6, LRP8, LRRK2, LRWD1, LTA, LTF, LYPLAL1, MAGEL2, MAOA, MAOB, MAP3K5, MAPK14, MAPT, MATN1, MBL2, MC1R, MC4R, MDM2, MEFV, MERTK,
MGLL, MICA, MIR146A, MIR155, MIR21, MIR27A, MIR325, MITF, MLC1, MMAA, MMP1, MMP12, MMP2, MMP3, MMP9, MMUT, MOG, MPO, MSH2, MSMB, MSX1, MSX2, MT-ND2, MTHFR, MTM1,
MTNR1B, MUC1, MUTYH, MVK, MX1, MYD88, MYH9, MYOC, NADSYN1, NAMPT, NAT2, NCAM1, NDE1, NDP, NDUFV2, NETO1, NFE2L2, NGF, NKX2-1, NNMT, NOBOX, NOD1, NOD2, NOG, NOP56,
NOS1, NOS2, NOS3, NOTCH1, NOTCH3, NOTCH4, NOX1, NPC1, NPHP4, NPHS1, NPHS2, NPM1, NPPA, NPPB, NPR2, NPTX2, NPY2R, NR0B2, NR1D1, NR3C1, NR3C2, NR4A2, NRG1, NRXN1, NT5C2,
NTF3, NUDT1, NUDT3, OAS1, OCA2, OGG1, OLFM2, OLR1, OPA1, OPN1LW, OPN1MW, OPRM1, OPTN, OR4X1, ORMDL3, OSMR, OTC, OTOF, OXTR, P2RY2, PABPC1P2, PADI4, PAFAH1B1, PANK2, PANX2,
PAWR, PAX4, PAX6, PAX9, PCDH19, PCLO, PCM1, PCNT, PCSK2, PCSK9, PDCD1, PDCD10, PDE4A, PDE4B, PDE4D, PDGFRA, PER2, PEX10, PGBD1, PI4KA, PICK1, PIGR, PLA2G7, PLAT, PLAU,
PLD2, PLD4, PLEKHG4, PLIN1, PLXNA2, PMM2, PNPLA3, POLG2, POLH, POMC, PON1, POR, POU2AF1, PPARA, PPARD, PPARG, PPARGC1A, PPIB, PPP1R1B, PPP2R2B, PPP3CC, PRKAA2, PRKCB, PRKCH, PRNP,
PROC, PROKR2, PROS1, PRPF3, PRPF31, PRRT2, PRSS16, PRX, PSEN1, PSMA6, PSORS1C1, PTCH1, PTEN, PTGER1, PTGIR, PTGS1, PTGS2, PTPN11, PTPN22, PTPRB, PTPRN, PTPRZ1, RAB38, RAB7A, RAD23B,
RAF1, RARRES2, RB1, RB1CC1, RDH5, RELA, RETN, RGS2, RHO, RIPK2, RLBP1, RMRP, ROCK1, ROS1, RP1, RP1L1, RP2, RPGR, RPS10, RS1, RSAD2, RUNX2, RYK, RYR3, SAA1,
SACS, SAG, SBDS, SCARB2, SCD, SCGB1A1, SCN1A, SCN1B, SCN5A, SCN9A, SCNN1B, SDHB, SDHD, SDK1, SEC16B, SELE, SELL, SEMA3F, SEPTIN9, SERPINA12, SERPINC1, SERPINE1, SERPINF1, SERPING1, SETX,
SFTPB, SFTPD, SGCD, SGCG, SH2D1A, SHC1, SIGMAR1, SIL1, SIRT1, SIRT2, SIX1, SIX5, SLC12A3, SLC14A1, SLC1A1, SLC1A3, SLC22A1, SLC22A11, SLC22A12, SLC22A3, SLC22A5, SLC25A13, SLC25A15, SLC26A3, SLC26A4,
SLC29A1, SLC2A1, SLC2A4, SLC2A9, SLC30A4, SLC30A8, SLC39A4, SLC45A2, SLC4A2, SLC6A2, SLC6A3, SLC6A4, SLC6A9, SLC7A9, SLC8A1, SLCO1B1, SLCO1B3, SLCO2A1, SLCO2B1, SMTN, SNAP25, SNCA, SOCS2, SORBS1, SORL1,
SOX10, SPAST, SPG7, SPINK5, SPRY2, SQSTM1, SRD5A2, SSB, ST8SIA2, STAT1, STAT3, STAT4, STK11, STS, STX1A, SULT1A1, SUMF1, SUMO4, SURF1, SYNE1, SYT14, TACR3, TACSTD2, TARDBP, TBX21,
TCF7L2, TCL1A, TECTA, TF, TG, TGFB1, TGIF1, TH, THAP1, THBD, THPO, THSD4, THSD7A, TIMP2, TINF2, TLR2, TLR3, TLR4, TLR7, TLR9, TMEM18, TMPRSS2, TNF, TNFAIP3, TNFRSF11B,
TNFRSF1A, TNFRSF1B, TNFSF11, TNFSF13, TNFSF15, TNIP1, TNNT2, TNXB, TOR1A, TP53, TP53BP1, TP73, TPH1, TPH2, TPMT, TRAF1, TRAF3IP2, TREM2, TRIB1, TRIM5, TRPM1, TRPV1, TSC1, TSC2, TSHR,
TSNAX, TSNAXIP1, TTR, TXN, TYK2, TYMS, TYR, TYRP1, UBE2L3, UBIAD1, UCP1, UCP2, UGT1A1, UGT1A3, UGT1A6, UGT1A7, UGT1A8, UGT1A9, UGT2B17, UGT2B4, UGT2B7, UMOD, USH2A, USP46, UTS2,
VAMP2, VAV2, VAV3, VCAN, VDR, VEGFA, VHL, VKORC1, VKORC1L1, VMA21, VPS35, WDR36, WFS1, WNK4, WRN, WT1, WWC1, XDH, XPA, XRCC1, ZBTB24, ZDHHC8, ZNF365, ZNF408, ZNF512B

Gene set: japanese
Denotes the inhabitants of Japan, a person from there, or their descendants elsewhere. (Experimental Factor Ontology, EFO_0003164)
